Organism: Rattus norvegicus
Source: SMPDB, Enrichment Map gene sets
Note: members projected from human orthologs

Genes (19):
Aldoa, Bpgm, Eno1, Fbp1, G6pc1, Galm, Gpi, Hk2, Mdh2, Mpc1, Pank1, Pc, Pck1, Pgam2, Pgm1, Slc25a11, Slc2a2, Slc37a4, Tpi1l2

Pathway: Glycogenosis, Type IA. Von Gierke Disease
Identifier: SMP0000581
